Structure: rhombomere 5 floor plate
Species: Mus musculus
Database: Alliance of Genome Resources curated wild-type expression
Identifier: EMAPA:16306
Parent terms: is a rhombomere floor plate; part of rhombomere 5
Aspect: anatomical structure

Genes expressed here (1):
- Celsr1 (cadherin, EGF LAG seven-pass G-type receptor 1): (TS17, RNA in situ) PMID:36325991
